Gene list: 17616640-TableS1 (part 1 of 2)
Species: Homo sapiens
Database: Harmonizome dataset GeneSigDB Published Gene Signatures
Study: PMID:17616640
Link: http://genesigdb.org/genesigdb/signaturedetail.jsp?signatureId=17616640-TableS1
Set type: PubMedID
Association: gene-PubMedID associations by PubMedID of publication reporting gene signature
Measurement: association by data aggregation

Genes (3622):
A1BG, A4GALT, A4GNT, AACS, ABCA5, ABCA7, ABCB10, ABCB6, ABCB7, ABCC3, ABCD3, ABCD4, ABCE1, ABCG5, ABHD10, ABHD15, ABHD3, ABHD6, ABHD8, ABL1, ABLIM1, ABRAXAS1, ABT1, ABTB3, ACAA2,
ACAD9, ACADM, ACADSB, ACAT2, ACBD5, ACBD6, ACCS, ACD, ACHE, ACLY, ACOT13, ACOT2, ACOT7, ACOT8, ACOX2, ACOX3, ACP1, ACP3, ACSBG2, ACSL5, ACSM3, ACTA2, ACTB, ACTG1, ACTG2,
ACTL6A, ACTN1, ACTR10, ACTR8, ACTRT1, ACYP1, ACYP2, ADA, ADAM10, ADAM12, ADAM28, ADAMTS1, ADAMTSL2, ADAR, ADCY3, ADCY6, ADCY7, ADD3, ADGRB1, ADGRG1, ADGRL1, ADI1, ADIPOR2, ADK, ADM2,
ADNP, ADRA1A, ADRB3, ADSL, ADSS1, AFG1L, AGAP3, AGAP4, AGGF1, AGPAT1, AGPAT4, AGTPBP1, AGTRAP, AHCTF1, AHCY, AHNAK2, AHSA2P, AIMP1, AIMP2, AK3, AK4, AKAP1, AKAP19, AKAP7, AKAP8L,
AKIP1, AKNAD1, AKR1A1, AKR1B1, AKR1C1, AKR7A2, ALAD, ALCAM, ALDH2, ALDH6A1, ALDH9A1, ALDOA, ALDOC, ALG1, ALG14, ALG2, ALG3, ALG8, ALG9, ALKBH7, ALOX12B, ALOX5AP, ALPK1, ALPK2, ALYREF,
AMD1, AMDHD1, AMER2, AMFR, AMH, AMN, AMOT, AMOTL1, AMOTL2, AMPD1, AMPH, AMY1A, ANAPC16, ANGEL2, ANK3, ANKMY2, ANKRA2, ANKRD27, ANKRD28, ANKRD50, ANKRD54, ANKRD9, ANO10, ANP32E, ANTKMT,
ANXA11, ANXA3, ANXA4, ANXA7, AOAH, AOC2, AP1AR, AP1S1, AP3B1, AP3M1, AP3M2, AP3S1, AP5M1, AP5S1, APBA2, APBB3, APEX1, APOC1, APOC4, APOE, APOL3, APP, APRT, AQP11, AREG,
ARF4, ARF5, ARFGEF1, ARGLU1, ARHGAP1, ARHGAP21, ARHGAP39, ARHGAP9, ARHGEF10, ARHGEF18, ARHGEF3, ARHGEF6, ARID5B, ARL13B, ARL4A, ARL6IP1, ARL6IP4, ARL6IP5, ARL6IP6, ARLN, ARMC5, ARMCX1, ARMCX3, ARPC1A, ARPC2,
ARPC5, ARPC5L, ARSB, ARSF, ART5, ARTN, ARV1, ASAH1, ASB1, ASB16-AS1, ASB7, ASCC1, ASF1A, ASF1B, ASGR1, ASL, ASNSD1, ASPM, ASRGL1, ASXL2, ASXL3, ATAD1, ATAD5, ATF3, ATF7IP2,
ATG14, ATG16L2, ATG2A, ATG5, ATIC, ATL1, ATP13A2, ATP13A3, ATP1B1, ATP1B3, ATP23, ATP2A2, ATP2A3, ATP5F1C, ATP5F1D, ATP5F1E, ATP5MC3, ATP5ME, ATP5MF, ATP5MG, ATP5MJ, ATP5MK, ATP5PB, ATP5PD, ATP5PF,
ATP5PO, ATP6AP2, ATP6V0D1, ATP6V0E1, ATP6V1A, ATP6V1D, ATP6V1G1, ATP8B1, ATXN10, ATXN2, ATXN3, AUH, AUNIP, AURKA, AURKAIP1, AURKB, AVEN, AVPR2, AXIN1, AZIN1, B2M, B3GNT2, B3GNT5, B4GALT1, B4GALT5,
B4GALT7, BABAM2, BACE1, BACE2, BAG2, BAG3, BARX1, BASP1, BAZ2B, BBC3, BBS12, BBS4, BBX, BCAM, BCAT2, BCKDHA, BCKDK, BCL11A, BCL2, BCL6, BCOR, BCS1L, BEAN1, BEND3, BEND6,
BEST3, BEX1, BEX2, BEX4, BFAR, BICD1, BIN1, BIN3, BIRC2, BIRC3, BIRC5, BLCAP, BLM, BLTP1, BLVRA, BLVRB, BMERB1, BMI1, BMP5, BMP6, BNIP2, BNIP3L, BOD1, BOLA1, BOP1,
BORCS6, BPHL, BPNT2, BRCC3, BRD2, BRD3, BRD7, BRD8, BRD9, BRI3BP, BRME1, BRSK2, BSG, BST1, BTAF1, BTBD1, BTBD3, BTBD6, BTBD7, BTG1, BTG3, BUB3, BZW1, BZW2, C11orf68,
C12orf57, C12orf75, C14orf132, C17orf58, C17orf75, C19orf25, C1orf52, C1orf54, C1QBP, C1QL1, C20orf141, C21orf91, C2CD2, C2orf69, C4orf46, C5orf24, C6orf47, C6orf62, C7orf25, C8orf33, C8orf44, C9orf40, C9orf72, C9orf78, CA14,
CA2, CA5B, CA6, CA8, CAB39, CABLES1, CACNA1A, CACNA2D3, CACNG7, CACNG8, CACYBP, CAD, CALCOCO2, CALHM2, CALM1, CALM2, CALN1, CALR, CAMK1, CAMLG, CAMSAP1, CAMTA1, CAMTA2, CAPN2, CAPNS1,
CAPZA1, CAPZA2, CARD8, CARM1, CARMIL1, CASD1, CASP3, CASP6, CASP7, CASP9, CASTOR3P, CBS, CBX3, CBX8, CCDC106, CCDC112, CCDC126, CCDC127, CCDC171, CCDC174, CCDC186, CCDC28A, CCDC34, CCDC39, CCDC40,
CCDC47, CCDC59, CCM2, CCNA2, CCNB2, CCND3, CCNE2, CCNF, CCNG1, CCNL1, CCNO, CCNYL1, CCP110, CCR10, CCR2, CCR9, CCS, CCT4, CCT5, CCT7, CCT8, CD109, CD164, CD200, CD226,
CD24P4, CD320, CD34, CD3G, CD44, CD46, CD47, CD48, CD52, CD5L, CD69, CD70, CD86, CD99, CDC123, CDC16, CDC20, CDC23, CDC25B, CDC26, CDC34, CDC42EP5, CDC42SE1, CDC42SE2, CDC45,
CDC50A, CDC50B, CDC6, CDC7, CDCA4, CDCA7, CDCA8, CDCP1, CDH17, CDH2, CDHR5, CDIN1, CDIP1, CDK17, CDK5RAP3, CDK6, CDK7, CDKN1A, CDKN1B, CDKN2C, CDKN3, CDR2L, CDS2, CDT1, CDV3,
CDY1, CDYL, CEACAM5, CEBPA, CEBPB, CEBPD, CECR3, CELA1, CELF1, CELF3, CELF5, CELSR2, CENPA, CENPC, CENPE, CENPF, CENPK, CENPM, CENPO, CENPQ, CENPU, CEP112, CEP135, CEP170, CEP192,
CEP41, CEP70, CEP89, CEPT1, CERS2, CERS4, CES1, CES2, CETN2, CETN3, CETP, CFAP45, CFD, CFDP1, CFHR2, CFL1, CFL2, CGGBP1, CHAF1A, CHAF1B, CHAMP1, CHCHD2, CHCHD4, CHCHD7, CHD6,
CHD9, CHDH, CHEK2, CHMP1A, CHMP4C, CHMP7, CHRNB1, CHRNE, CHST12, CHST2, CHST3, CHST7, CHSY1, CHTF8, CIAO1, CIAO2A, CIAPIN1, CIB1, CILP, CIRBP, CIRSR, CITED2, CKAP2, CKB, CKLF,
CKS2, CLASP2, CLASRP, CLCC1, CLDN12, CLDN15, CLDN3, CLDN5, CLDND2, CLEC10A, CLEC11A, CLEC2B, CLIC1, CLINT1, CLK1, CLK2, CLNS1A, CLPB, CLPTM1, CLPX, CLU, CMA1, CMAS, CMBL, CMPK2,
CMSS1, CMTM6, CNBD2, CNDP2, CNIH1, CNIH3, CNKSR2, CNOT1, CNOT6, CNOT8, CNOT9, CNP, CNPY2, CNR1, CNRIP1, CNST, COA4, COBL, COBLL1, COCH, COG1, COG2, COG8, COL15A1, COL18A1,
COL1A2, COL4A1, COL4A5, COL5A1, COL5A2, COL5A3, COMT, COMTD1, COP1, COPA, COPB2, COPRS, COPS2, COPS3, COPS4, COPS5, COPZ1, COQ10B, COQ3, CORO1A, CORO1C, COX10, COX11, COX14, COX5A,
COX5B, COX6A1, COX6B1, COX7A2L, COX7C, COXFA4, CPAP, CPEB3, CPEB4, CPM, CPNE3, CPNE5, CPNE7, CPOX, CPPED1, CPSF3, CPVL, CRAT, CREB1, CREB3L4, CREB5, CREBBP, CREBL2, CREBRF, CREG1,
CREM, CRIPT, CRISPLD1, CRLF1, CRLF3, CRNKL1, CROCC, CRYBA1, CRYBG2, CRYL1, CSE1L, CSF3R, CSGALNACT1, CSNK1A1, CSNK1E, CSNK1G2, CSTB, CSTF2T, CSTPP1, CTBP1, CTDSPL, CTDSPL2, CTHRC1, CTNNA1, CTNNAL1,
CTPS1, CTR9, CTSB, CTSD, CTSF, CTSS, CTSV, CTSZ, CTTNBP2, CTTNBP2NL, CUEDC2, CUL2, CUL5, CUL7, CUTA, CUTC, CWC27, CXADR, CXCL16, CXCL2, CXXC5, CYB561A3, CYB5A, CYB5B, CYBB,
CYBRD1, CYC1, CYFIP2, CYP1B1, CYP2E1, CYRIB, CYSLTR1, CYTIP, CYTL1, DAAM1, DAB1, DACT1, DALRD3, DAP, DAP3, DAPK1, DAPK3, DAZAP1, DAZAP2, DBF4, DBF4B, DBP, DBT, DCAF11, DCAF13,
DCAF5, DCK, DCLRE1A, DCP2, DCTN4, DCTPP1, DCUN1D1, DCXR, DDB2, DDOST, DDR2, DDT, DDX1, DDX11, DDX17, DDX20, DDX21, DDX23, DDX27, DDX3Y, DDX49, DDX5, DDX55, DDX60, DECR1,
DEDD2, DEK, DENND2D, DENND4A, DENR, DEPDC1B, DEPTOR, DGCR6L, DGKH, DHFR, DHRS7, DHRSX, DHX16, DHX30, DHX37, DHX40, DHX8, DHX9, DIMT1, DIPK2A, DIRC1, DIS3L, DKC1, DLD, DLG3,
DLGAP3, DLL1, DMRTC2, DNA2, DNAAF11, DNAAF4, DNAAF5, DNAAF9, DNAH3, DNAJA1, DNAJA3, DNAJA4, DNAJB1, DNAJB11, DNAJB9, DNAJC10, DNAJC11, DNAJC13, DNAJC14, DNAJC19, DNAJC30, DNAJC7, DNAJC8, DNAJC9, DNASE1L2,
DNER, DNM3, DNMBP, DNMT3A, DNMT3B, DNPH1, DOC2A, DOCK11, DOLK, DPEP2, DPEP3, DPH2, DPH5, DPM3, DPP3, DPP8, DPPA4, DPY19L1, DPY30, DPYSL3, DR1, DRAM1, DRC11, DRC8, DRD1,
DRG1, DSCC1, DSG2, DST, DSTN, DSTYK, DTL, DTNB, DTX4, DUS3L, DUSP1, DUSP12, DUSP18, DUSP2, DUSP3, DUSP6, DUT, DYNC1I1, DYNC1I2, DYNC1LI1, DYNC2I2, DYNLL1, DYNLRB1, DYNLRB2, DYNLT1,
DYNLT2B, DYRK1A, DYRK1B, DYRK2, DYRK3, E2F2, E2F3, E2F7, E4F1, EAPP, EBAG9, EBPL, ECD, ECEL1, ECH1, ECHS1, ECSIT, EDEM1, EDF1, EDIL3, EDNRA, EED, EEF1AKMT2, EEF1AKMT3, EEF1E1,
EEIG1, EFCAB12, EFEMP2, EFHC1, EFL1, EFNA1, EFNA4, EFTUD2, EGR3, EHD1, EHHADH, EI24, EID1, EIF1AX, EIF1AY, EIF1B, EIF2AK2, EIF2B1, EIF2B2, EIF2B4, EIF2D, EIF2S2, EIF3C, EIF3E, EIF3G,
EIF3I, EIF4A2, EIF4EBP1, EIF4H, EIF5, EIF6, ELAVL3, ELF4, ELFN2, ELK1, ELMO3, ELMOD2, ELOB, ELOC, ELOF1, ELOVL4, ELOVL5, ELP2, ELP3, EMC4, EMC6, EMC7, EMC9, EMILIN2, EMP1,
EN1, ENDOU, ENGASE, ENKD1, ENTPD6, ENTR1, ENY2, EP300, EPDR1, EPHB6, EPM2A, EPRS1, EPS15, ERAP2, ERBB2, ERCC1, ERCC6L, ERCC8, ERF, ERGIC3, ERI1, ERMARD, ERO1B, ESAM, ESD,
ESF1, ESR1, ESYT1, ETAA1, ETF1, ETFA, ETFB, ETFRF1, ETS2, ETV5, EVA1C, EVC, EWSR1, EXO5, EXOC3-AS1, EXOC6, EXOSC1, EXOSC6, EXTL2, EZH1, EZR, F10, F12, F8, F8A1,
FABP3, FABP5, FADS1, FADS2, FADS3, FAF1, FAHD1, FAM110B, FAM114A2, FAM117B, FAM120A, FAM120AOS, FAM120C, FAM131A, FAM131B, FAM135A, FAM13B, FAM149B1, FAM153A, FAM156A, FAM171A1, FAM174C, FAM199X, FAM209A, FAM217B,
FAM219A, FAM241A, FAM241B, FAM24B, FAM30A, FAM3A, FAM50B, FAM78A, FAM89A, FAM8A1, FAM90A1, FANCB, FANCI, FARSA, FAT1, FBN1, FBP1, FBXL19, FBXL3, FBXL5, FBXO10, FBXO34, FBXO42, FBXO7, FBXO8,
FBXW11, FBXW12, FBXW2, FBXW7, FCHO1, FCHSD2, FCRLA, FDCSP, FDFT1, FDPS, FDX1, FDX2, FEM1B, FERMT1, FEZF2, FGF13, FGF19, FGF8, FGF9, FGFR1OP2, FGFR2, FHIP2A, FHIP2B, FHL1, FHL2,
FIBCD1, FIBP, FKBP10, FKBP14, FKBP2, FKBP3, FKBP4, FKBP5, FKBP9P1, FLAD1, FLCN, FLII, FLNA, FLNB, FLOT2, FLYWCH2, FMR1, FNBP1, FNBP4, FNDC1, FNDC11, FNDC3B, FOLR1, FOS, FOXA1,
FOXA3, FOXC2, FOXD1, FOXH1, FOXJ2, FOXK1, FOXO1, FOXP1, FOXP4, FRA10AC1, FRAT1, FRG1, FRMD4B, FRS3, FTH1, FTL, FTO, FTSJ1, FTSJ3, FUCA1, FUT4, FXR1, FXR2, FYB1, FYCO1,
FYRD1, FZD2, FZD3, FZD7, G2E3, G3BP2, G6PD, GABARAP, GABARAPL1, GABARAPL2, GABBR1, GABRR2, GADD45B, GADD45GIP1, GAK, GALC, GALK1, GALK2, GALNT1, GALNT10, GALNT12, GALNT14, GALNT15, GALNT2, GALNT5,
GALNT7, GAR1, GARNL3, GARRE1, GARS1, GATA3, GATAD1, GATD3, GBP1, GBP2, GBP5, GCC2, GCDH, GCH1, GCNA, GCNT2, GCSH, GDAP1, GDAP1L1, GDE1, GDPD3, GEMIN4, GEMIN5, GEMIN6, GEMIN7,
GEN1, GET1, GET4, GFI1, GFM2, GFOD1, GFPT1, GFPT2, GFUS, GGACT, GGCX, GGH, GGNBP2, GGPS1, GGT1, GHR, GIMAP2, GIMAP6, GIT1, GKAP1, GLA, GLB1, GLB1L2, GLE1, GLIPR1,
GLO1, GLOD4, GLRX, GLRX5, GLS, GLT8D1, GLUD1, GLUL, GM2A, GMFG, GMIP, GMPR, GMPR2, GMPS, GNA11, GNA12, GNAI1, GNAI3, GNB1, GNB4, GNG13, GNL2, GNL3, GNPDA1, GNPDA2,
GNPNAT1, GNPTAB, GNPTG, GOLGA2, GOLGA7, GOLGA8A, GOLM2, GOLT1B, GORAB, GP1BB, GP2, GPANK1, GPAT3, GPATCH3, GPBP1L1, GPN2, GPN3, GPR108, GPR143, GPR160, GPR18, GPR87, GPRASP1, GPRASP2, GPRC5B,
GPSM1, GPSM2, GPT, GPX1, GPX7, GRAMD1A, GRAMD1B, GRB2, GRHPR, GRIA3, GRIK2, GRK6, GRM4, GRN, GSDMB, GSKIP, GSN, GSS, GSTA2, GSTK1, GSTM1, GSTM3, GSTO1, GTF2B, GTF2E2,
GTF2F2, GTF2H2, GTF3A, GTF3C2, GTF3C5, GTF3C6, GTPBP10, GTPBP4, GTPBP6, GUCD1, GUF1, GUK1, GULP1, GUSB, GYPA, GYPC, GYS1, H1-10, H1-2, H2AC11, H2AC6, H2AJ, H2AX, H2AZ1, H2AZ2,
H2BC14, H2BC21, H3-3B, H4C3, HACD1, HACD3, HACE1, HACL1, HACL2, HADH, HADHB, HARS2, HAS2, HAT1, HAUS4, HAUS6, HAVCR2, HAX1, HBB, HBD, HBEGF, HCCS, HCFC1, HCK, HCLS1,
HCN2, HCP5, HCST, HDAC2, HDAC3, HDAC4, HDDC2, HDHD5, HDLBP, HEATR6, HEBP2, HECA, HEMGN, HENMT1, HERC5, HES1, HEXD, HEXIM1, HEXIM2, HIBCH, HIF1A, HIGD1A, HIGD2A, HIKESHI, HILPDA,
HIPK1, HIPK4, HIRA, HK1, HLA-C, HLA-DPA1, HLA-DPB1, HLA-DRA, HLA-E, HLA-F, HLF, HMCN1, HMG20A, HMGB1, HMGB2, HMGCR, HMGCS1, HMGN5, HMOX2, HNF4A, HNF4G, HNMT, HNRNPA0, HNRNPA2B1, HNRNPAB,
HNRNPC, HNRNPDL, HNRNPF, HNRNPH3, HNRNPK, HNRNPLL, HNRNPR, HNRNPU, HOOK1, HOPX, HP, HPDL, HPF1, HPRT1, HPS6, HR, HRH4, HS3ST3A1, HS6ST1, HSCB, HSD17B1, HSDL2, HSF1, HSFY1, HSP90AA1,
HSP90B1, HSPA1A, HSPA4L, HSPA5, HSPE1, HSPH1, HTATSF1, HTR1E, HTRA3, HVCN1, HYAL1, HYAL3, IARS1, IARS2, ICA1, ICAM3, ICE1, ICMT, ID3, IDH1, IDH3B, IDS, IER3IP1, IER5, IFI27L2,
IFI44L, IFI6, IFIT1, IFNAR2, IFT122, IFT25, IFT38, IFT46, IFT52, IFT56, IFTAP, IGBP1, IGF1R, IGF2BP1, IGF2BP3, IGFALS, IGFBP1, IGFBP2, IGFBP7, IGSF9, IKZF5, IL10RB, IL11RA, IL17D, IMMP1L,
IMMT, IMP3, IMPA1, INCENP, ING1, ING2, INIP, INPP5E, INPP5F, INSIG2, INSM1, INTS10, INTS15, INTS3, INTS6, INTS9, IPCEF1, IPO4, IQCB1, IQCH, IQGAP1, IRAK1, IREB2, IRF2BP1, IRF2BPL,
IRF5, IRF7, IRF9, IRS2, ISCA2, ISCU, ISG15, ISOC1, ITFG1, ITGA4, ITGA7, ITGB1BP1, ITGB2, ITGB6, ITGB7, ITM2C, ITPR1, ITPR2, IVNS1ABP, JAM3, JARID2, JDP2, JHY, JMJD1C, JMJD6,
JMJD7-PLA2G4B, JMY, JPT1, JUP, KANSL3, KAT5, KATNAL2, KATNIP, KBTBD8, KCMF1, KCNH2, KCNJ10, KCNJ14, KCNJ2, KCNJ5-AS1, KCNK15, KCNK17, KCTD10, KDELR2, KDELR3, KDM4A, KDM7A, KGD4, KHSRP, KIAA0586,
KIAA1586, KIAA1671, KIAA2013, KICS2, KIDINS220, KIF11, KIF15, KIF16B, KIF20A, KIF20B, KIF21B, KIF23, KIF2C, KIFAP3, KIFC1, KIFC2, KIFC3, KIRREL3, KLC2, KLF10, KLF11, KLF13, KLF2, KLF5, KLF6,
KLF8, KLHDC2, KLHDC7B, KLHL12, KLHL25, KLHL3, KLHL36, KLHL42, KLKB1, KMT2A, KMT5B, KNTC1, KPNA1, KPNA2, KPNA4, KRCC1, KRT10, KRT13, KRT14, KRT15, KRT19, KRT82, KRTAP4-11, KRTAP4-4, KTI12,
L3HYPDH, LACTB, LACTB2, LAMP1, LAMP2, LAMP5, LANCL1, LAP3, LAPTM4A, LAPTM4B, LARP1B, LARP7, LAS1L, LBH, LBR, LBX1, LCK, LCMT1, LCOR, LDAF1, LDB1, LDHAL6A, LDHC, LDLR, LDOC1,
LEF1, LEFTY1, LEMD3, LENG1, LEO1, LEPROTL1, LGALS1, LGALS3BP, LHFPL2, LHPP, LHX6, LIFR, LIG1, LILRA2, LIMA1, LIMS2, LIN7B, LINC02870, LIPE, LMAN1, LMAN2L, LMF1, LMF2, LMNA, LMNB1,
LMO4, LMO7, LMTK3, LONRF1, LPAR1, LPAR5, LPAR6, LPCAT2, LPIN1, LPXN, LRBA, LRCH4, LRFN3, LRFN4, LRP1, LRP10, LRP3, LRP5L, LRP8, LRPPRC, LRRC1, LRRC2, LRRC27, LRRC34, LRRC36,
LRRC39, LRRC42, LRRC49, LRRC56, LRRC59, LRRN1, LRSAM1, LSM1, LSM12, LSM14A, LSM4, LSM6, LTA4H, LTBP4, LTV1, LUC7L2, LUZP1, LXN, LY75, LYL1, LYN, LYPLA1, LYRM7, LYST, MACO1,
MACROH2A2, MAD2L2, MAFK, MAGEA12, MAGEB18, MAGED2, MAGEH1, MAGEL2, MALT1, MAMDC2, MAML3, MAN1B1, MAN2A2, MANF, MANSC1, MAOA, MAP1LC3A, MAP1LC3B, MAP1LC3C, MAP1S, MAP3K12, MAP3K2, MAP3K7, MAP4K2, MAP7D1,
MAPK8IP2, MAPK8IP3, MAPKAPK3, MAPRE1, MARCHF5, MARCKS, MARCKSL1, MARK3, MARS1, MARVELD2, MAS1, MAST1, MAST3, MAST4, MAU2, MB21D2, MBD4, MBIP, MBOAT2, MBOAT7, MCCC2, MCFD2, MCM3, MCM3AP, MCM4,
MCM5, MCM6, MCM7, MCM8, MCMBP, MCRIP1, MCRS1, MCUB, MDH1, MEA1, MED1, MED10, MED17, MED25, MED4, MED8, MED9, MEF2A, MEF2B, MEG3, MEIS1, MEMO1, MEST, METAP1, METAP2,
METTL13, METTL14, METTL15, METTL17, METTL2B, METTL3, METTL8, MFAP1, MFN2, MFSD1, MFSD11, MFSD12, MFSD2A, MGAT2, MGMT, MGST2, MICA, MIEF1, MIEN1, MIF, MIGA2, MIMS1, MIOS, MIS18A, MKI67,
MKKS, MKNK1, MLEC, MLLT1, MLLT10, MLLT3, MLLT6, MMAA, MMADHC, MMD, MMGT1, MMP1, MMP23B, MMP3, MMP7, MMS19, MMUT, MNAT1, MNS1, MOB1B, MOCOS, MOGAT1, MON1B, MORF4L2, MOV10,
MPC1, MPC2, MPHOSPH10, MPHOSPH6, MPHOSPH9, MPL, MPLKIP, MPO, MPP2, MPP3, MPST, MPZL1, MPZL2, MRC2, MRE11, MRFAP1L1, MRGBP, MRGPRX2, MRI1, MRM1, MRNIP, MRPL1, MRPL10, MRPL11, MRPL14
